Set: BL6193 (CASP8AP2)
Species: Homo sapiens
Database: Harmonizome dataset NURSA Protein Complexes
Set type: protein complex
Association: protein-protein complex associations by identification of protein in complex recovered using IP-MS
Measurement: protein complex by immuno-precipitation followed by mass spectrometry

Genes (19):
- MYH11 (myosin heavy chain 11)
- MKI67 (marker of proliferation Ki-67)
- TUBB2A (tubulin beta 2A class IIa)
- CSTA (cystatin A)
- SLX4 (SLX4 structure-specific endonuclease subunit)
- TUBB (tubulin beta class I)
- PPP2R3B (protein phosphatase 2 regulatory subunit B''beta)
- HSPA1B (heat shock protein family A (Hsp70) member 1B)
- CDT1 (chromatin licensing and DNA replication factor 1)
- TUBA3E (tubulin alpha 3e)
- TOP2A (DNA topoisomerase II alpha)
- NPAT (nuclear protein, coactivator of histone transcription)
- DSP (desmoplakin)
- TUBB6 (tubulin beta 6 class V)
- MYH9 (myosin heavy chain 9)
- NUMA1 (nuclear mitotic apparatus protein 1)
- PHF3 (PHD finger protein 3)
- MAGEH1 (MAGE family member H1)
- DDX27 (DEAD-box helicase 27)
